# FOXM1 (forkhead box M1)

Organism: Homo sapiens
Source: ChEA3 tissue library, pancreas
Content: genes co-expressed with the factor in samples of this tissue

Co-expressed genes (300):
NCAPD2, TCF19, MYBL2, E2F8, TEAD4, MTHFD1, KIFC1, PLK1, TK1, MCM4, MCM10, NCAPH, GTSE1, KIF18A, TROAP, LMNB2, E2F1, CCNF, ATAD2, MCM3, ESPL1, INCENP, PHF19, LIG1, DDX12P,
RAD54L, RFWD3, ZNF488, HDGF, CDT1, RACGAP1, MCM7, FANCG, NCAPG2, BORA, CKAP2L, TACC3, UHRF1, DIAPH3, FEN1, HASPIN, FANCI, DTL, CDC6, CENPO, ZBTB12, AURKA, KIF20A, DSCC1, DNMT1,
SHCBP1, SPAG5, CHAF1A, AHCY, IRAK1, SAE1, TOMM40, CDCA5, ORC1, OTX1, CDC45, NCAPG, GINS1, MCM2, IFNWP19, WDHD1, CDC25A, BDNF, ACOT7, KIF22, C13orf42, TPD52L2, E2F7, CDCA7L, DSN1,
CKAP2, KIF24, KIF2C, CIT, CABLES2, SSRP1, TP53, HJURP, MCM5, PRR11, NEMP2, CCNA2, TICRR, KIF18B, LMNB1, CDCA4, MTBP, TOP2A, PKM, RUVBL2, TEDC2, TFDP1, DONSON, PRC1, GTF2H4,
NRM, PRMT5, PLK4, PKMYT1, PRRC2A, SACK1D, NSD2, EXO1, DLGAP5, MCIDAS, SIX4, VARS1, KIF11, CDK1, SIX1, PACSIN3, SPIN4, MRGBP, ASPM, WDR62, RAD51, NCAPD3, TCFL5, PPM1G, TCOF1,
KIF14, AC243687.1, SLCO1B7, TRAP1, CDC20, TIMELESS, CDCA2, POLA2, TUBB, RAD51AP1, HROB, CDCA8, RP11-1166P10.1, ANKS6, BCAR3, EZH2, ACTBP1, TPX2, SMC4, KIF23, XXBAC-BPG246D15.9, DHFR, PA2G4, PSRC1, BCL2L12,
SPC24, NAT10, ERCC2, POGLUT3, PPP1CA, MKI67, CDC25B, CLMB, RP11-281P11.1, MYOF, BUB1, EME1, RP11-989E6.13, ALYREF, UBQLN4, CKAP5, ADRB2, ATIC, GART, ANLN, TRIP13, ADISSP, KRT8P14, CDCA7, POLQ,
BLM, H2AX, GEN1, MCM6, SMARCD2, BUB1B, IPO4, MRPL4, SMC2, CCNE1, TAP2, SNX5, FANCE, TUBA1B, BIRC5, MASTL, KIF4A, SIGMAR1, PAICS, TUBB4B, TMPO, CSE1L, NUSAP1, OSR2, HMGA1,
ZW10, UBE2C, ZWINT, CIP2A, MELK, ARHGAP11A, TUBA1C, CENPA, C19orf48P, NT5E, RP11-545J16.1, DBF4B, TYMS, CAD, RPL39L, KCTD5, NUP85, HNRNPAB, MTA2, RFC2, ARMC6, MCM8, ASIC1, PAQR4, CCDC85C,
RMI2, AUNIP, DNAAF5, IL9RP3, AURKB, ZNF887P, MRPL12, ATAD3A, NSDHL, PPP2R5D, TSSK5P, ENTREP3, BTN2A3P, ZIC2, ERFE, COTL1, LRRK1, LBX2, RNASEH2A, HNRNPUL1, STK24P1, TRAIP, AKT1S1, ZIC5, FOSL1,
CHEK1, ECT2, NACC1, DDX27, ANO1, SCEL, MGME1, MAPK12, STIL, KHSRP, P2RY2, CPSF4, RALY, HYAL3, RP1-97D16.1, NEMP1, PHB2, HMMR, BRCA2, EPOP, RP11-424C20.2, POC1A, KMT5A, MCTS2, LBR,
TAF4, GEMIN4, HRCT1, CSNK2B, FKBPL, FLII, SAPCD2, NDC80, DEPDC1, UCK2, EIF5A, CEP55, FANCA, MSH2, SLCO1B3, NUP93, MEAK7, CENPI, SRSF2, SCGB3A2, EN2, KRT18P28, PPP5C, RP11-174O3.3, BMAL2
